Organism: Homo sapiens
Source: Harmonizome dataset HMDB Metabolites of Enzymes
Set type: metabolite
Association: protein-metabolite associations by manual literature curation
Measurement: association by literature curation

Genes (34):
LIPE, PNLIPRP1, MTTP, PNPLA4, LIPA, PLB1, LPL, PNLIPRP2, APOB, LIPF, MOGAT2, DGAT1, CETP, APOA4, SLC27A1, PNPLA3, MOGAT3, CPT1B, APOC3, P4HB, MGLL, LIPG, CES1, CPT1A, APOA5,
CEL, MOGAT1, APOE, CPT2, CD36, DGAT2, LIPC, PNLIP, APOA1

Gene set: TG(22:4(7Z,10Z,13Z,16Z)/20:0/18:3(9Z,12Z,15Z))
Link: http://www.hmdb.ca/metabolites/HMDB54678
